Organism: Homo sapiens
Source: Harmonizome dataset COSMIC Cell Line Gene Mutation Profiles
Set type: cell line
Association: gene-cell line associations by mutation of gene in cell line
Measurement: gene mutation by data aggregation

Genes (504):
AAGAB, ABCA13, ABL2, ABRA, ACACB, ACAD11, ACAN, ACOT11, ADAMTS9, ADGRB1, ADGRL2, AEBP2, AHNAK, AK4, ALAS2, ALOX12B, ALPK1, ALX1, ALX3, AMBN, AMHR2, ANAPC5, ANKAR, ANKEF1, ANKRD11,
ANKRD26, ANKRD36, ANKRD36C, ANXA11, APMAP, ARHGAP30, ARSG, ASAP2, ASCC3, ASPHD2, ATG16L1, ATN1, ATP11A, ATP2A1, ATP2B4, ATP6V0B, ATP6V1E2, ATP6V1F, BCL9, BCLAF1, BCO1, BLTP2, BMS1, BTK, C4A,
C4B, CACNA1C, CACNG6, CAMK2G, CASR, CASZ1, CATSPERT, CBFA2T3, CBLB, CBS, CC2D1A, CCDC138, CCDC15, CCDC18, CCDC62, CCDC63, CCDC86, CCDC88C, CCR1, CD109, CDH19, CDH20, CEBPD, CEP95, CHCHD3,
CHRNE, CLEC4M, CLIP4, CMTM2, COG5, COL15A1, COL28A1, COQ5, CPD, CRELD2, CRYBG1, CSRNP3, CST11, CTSD, CXCL17, CYP11B2, CYP7B1, DALRD3, DAPP1, DCAF4, DCAF5, DCC, DDAH1, DDI2, DDX1,
DDX12P, DDX50, DMD, DMWD, DNAH3, DNAH5, DNAH9, DNHD1, DOCK7, DOT1L, DPP4, DRD2, DYNC1H1, DYNC2H1, DYNLT5, DZANK1, EFR3B, EGFLAM, ELAC2, ELOA2, EME1, EMILIN1, ENPP6, EP300, EPHA10,
EPHA3, EPHX1, EPPK1, ERBB2, ESAM, ESYT2, EVC2, FAAH2, FADS6, FAM120B, FAM90A1, FASTK, FASTKD4, FBXO15, FBXO38, FCGBP, FER1L6, FGD3, FHIP2A, FLG, FLRT3, FMN2, FNDC1, FOXN4, FREM1,
FREM2, GBA2, GBP2, GCC2, GGT1, GGT5, GIMAP4, GIPC2, GLIS1, GLRA3, GMPS, GOSR2, GP9, GPAT2, GPC5, GPR158, GRB10, GRB7, GRIN1, GSAP, GSDMC, GTF2F1, GTSE1, H1-2, H2AC20,
H2AC21, H3C3, HBP1, HCLS1, HECW2, HERC1, HHIPL2, HNRNPC, HNRNPDL, HOOK2, HOXA9, HOXB2, HPGDS, HSF4, HSPG2, HYDIN, IFI16, IFNLR1, IFT38, IGHMBP2, IGHV1OR21-1, IGSF8, IL16, IP6K1, IRAK3,
ITGB4, ITGB6, ITM2C, KCNC3, KCNH6, KCNH8, KCNIP4, KCNJ12, KCNK16, KCTD20, KIAA1671, KIF13A, KIR2DL1, KIRREL2, KIT, KLHDC8A, KLHL20, KLHL29, KLK14, KMO, KMT5C, KPNA2, KRT26, L3MBTL4, LAMA1,
LAMA3, LARS1, LCP1, LIG3, LMBRD2, LMX1B, LONP2, LPAR6, LRRC32, LRRC43, LRRC55, LTV1, LUC7L3, MANEAL, MAP2K7, MAP3K19, MARK3, MAST1, MBD6, MCTP2, MDM2, MED13L, MEGF11, MELK, MESP2,
MEX3D, MGAM, MMRN1, MNDA, MORC3, MRFAP1, MRPL42, MT1X, MTMR4, MUC12, MUC4, MUC6, MXI1, MYH14, MYH2, MYH7B, MYO10, MYO16, MYO6, MYO9A, MYOM2, MYRIP, NAGPA, NBAS, NBPF10,
NCKAP5L, NDST2, NDUFB9, NEB, NEBL, NEFL, NET1, NFATC1, NFKBIL1, NGFR, NHSL3, NKD2, NLRP5, NLRP8, NPHS1, NR6A1, NTAN1, NTRK2, NUP153, NUP210, OBSCN, OGFR, OMA1, OR10H5, OR10K2,
OR11G2, OR2A5, OR2T2, OR5B12, OR5P3, OSBPL11, OSBPL7, OSBPL8, OTOA, OTOL1, OVCH1, P3H1, PABPC5, PALS2, PAN2, PANK4, PARP4, PARVA, PATJ, PCDHB11, PCDHB4, PCDHGB1, PCMTD1, PCNX2, PCSK4,
PDE4B, PDIA2, PGAP6, PHC1, PHF1, PHF13, PHLPP1, PIEZO2, PKD1, PKD1L1, PKHD1, PKP1, PLCH2, PLEC, PLEKHG3, PLEKHH3, PLEKHM3, PM20D2, PNPLA6, POLR2C, POLR3C, POU3F3, PRDM10, PRF1, PRKACG,
PRKCG, PROCA1, PRRT2, PSAPL1, PSEN2, PSIP1, PTGES2, PTGFR, PTPRT, PYGM, QTMAN, RASAL1, RASGRP4, RBP3, RECQL4, RFWD3, RHPN2, RIPOR3, RNF123, ROBO4, ROM1, RPL22, RRP9, RUBCNL, RYR1,
S100A13, SACK1C, SAMD14, SAMM50, SARS1, SBK1, SCAP, SCLT1, SEMA5A, SENP7, SERINC4, SETD1B, SGPP1, SGSM2, SGSM3, SHARPIN, SIGLEC11, SIPA1L2, SIRPB1, SLC12A3, SLC12A8, SLC17A4, SLC25A41, SLC2A1, SLC30A8,
SLC35G1, SLC52A2, SLCO2A1, SLITRK1, SMTN, SNPH, SNX33, SPAG17, SPAG6, SPECC1, SPEF2, SPEN, SRCIN1, SSRP1, ST3GAL5, STARD9, STAU1, SUN1, SUV39H1, SYCE1, SYT16, TAF1C, TAS1R2, TAS2R14, TBCD,
TECRL, TEX14, TFE3, TFPI2, TGM4, TGM5, THBS1, THNSL2, TIGD7, TLE6, TMEM165, TMEM63A, TMEM87B, TNC, TNFRSF1B, TOM1, TP53, TPO, TRIM6, TRIOBP, TRIP10, TRIP11, TSHZ1, TSPAN12, TSPOAP1,
TTC21B, TTLL1, TTLL13, TUBG2, TULP1, TVP23C, UBAP2L, UBLCP1, UBQLN4, UBTF, ULBP1, ULK1, UMOD, UPF2, UPK2, UROC1, UROS, USH2A, USP17L2, USP26, USP29, USP4, USP45, VENTX, VPS35,
WDR3, WDR6, WDR87, WIPI2, WNK2, WWC3, WWOX, XIRP2, ZBED4, ZBTB40, ZC3H7A, ZFHX4, ZFYVE26, ZIC5, ZMYM1, ZNF135, ZNF225, ZNF248, ZNF436, ZNF44, ZNF638, ZNF641, ZNF646, ZNF766, ZNF841,
ZNF845, ZNF850, ZNF93, ZWILCH

Gene set: DSH1
